GO term: 3-demethoxyubiquinol 3-hydroxylase activity
Species: Sus scrofa
Database: Gene Ontology annotations
Description: Catalysis of the reaction: a 6-methoxy-3-methyl-2-all-trans-polyprenyl-1,4-benzoquinol + donor-H2 + O2 = acceptor + a 3-demethylubiquinol + H2O.
Identifier: GO:0008682
Parent terms: is a monooxygenase activity; is a oxidoreductase activity, acting on paired donors, with incorporation or reduction of molecular oxygen
Aspect: molecular function
Evidence codes: IEA electronic annotation

Genes annotated directly (1):
- COQ7 (coenzyme Q7, hydroxylase): enables, IEA
